pyrimidine- and adenosine-specific:sodium symporter activity
Bos taurus, Gene Ontology annotations

Enables the transfer of a solute or solutes from one side of a membrane to the other according to the reaction: (pyrimidine nucleoside or adenosine)(out) + Na+(out) = (pyrimidine nucleoside or adenosine)(in) + Na+(in).

Identifier: GO:0015389
Parent terms: is a purine nucleobase transmembrane transporter activity; is a pyrimidine nucleobase transmembrane transporter activity; is a nucleoside:sodium symporter activity; is a nucleobase:monoatomic cation symporter activity
Aspect: molecular function
Evidence codes: IBA biological aspect of ancestor; IEA electronic annotation

Genes annotated directly (3):
- SLC28A2 (solute carrier family 28 member 2): enables, IEA
- SLC28A3 (solute carrier family 28 member 3): enables, IBA; IEA
- SLC29A1 (solute carrier family 29 member 1): enables, IEA
